# EMILIN complex

Organism: Bos taurus
Source: Gene Ontology annotations
Aspect: cellular component
Evidence codes: IEA electronic annotation

The elastin microfibril interface located protein (EMILINs) are glycoprotein complexes of the C1q/TNF superfamily characterized by an N-terminal EMI domain. EMILIN homotrimers assemble to form supramolecular EMILIN structures.

Genes annotated directly (2):
- EMILIN1 (elastin microfibril interfacer 1): part of, IEA
- EMILIN2 (elastin microfibril interfacer 2): part of, IEA

Identifier: GO:1990971
Parent terms: is a protein complex involved in cell-matrix adhesion; is a extracellular protein-containing complex; part of elastic fiber
